# chemical compound accumulation: decreased (phospholipid)

Organism: Saccharomyces cerevisiae S288C
Source: Saccharomyces Genome Database phenotype annotations

Genes whose perturbation gives this phenotype (6):
- CST26 (putative acyltransferase): null, classical genetics, percentage of total phospholipid is elevated relative to wildtype PMID:19796168
- GUP1 (O-acyltransferase): null, classical genetics, decreased incorporation of both oleate and glycerol into phospholipid PMID:10747858
- LPL1 (putative hydrolase): overexpression, classical genetics PMID:25014274
- LRO1 (phospholipid:diacylglycerol acyltransferase): overexpression, classical genetics, decreased incorporation of oleate into phospholipid PMID:10747858
- SER1 (O-phospho-L-serine:2-oxoglutarate transaminase): null, classical genetics, total phosphlipid levels are 57% of wild-type PMID:20923770
- TGL3 (bifunctional triglyceride lipase/lysophosphatidylethanolamine acyltransferase): null, classical genetics, 34% decrease in total phospholipids; 30% decrease in phosphatidylethanolamine; 36% decrease in phosp PMID:20016004

Parent terms: is a chemical compound accumulation: decreased
